# ZNF22 (zinc finger protein 22)

Organism: Homo sapiens
Source: ChEA3 tissue library, endocrine glands
Content: genes co-expressed with the factor in samples of this tissue

Co-expressed genes (300):
ABHD16A, MEF2C, STAC3, ACSM5P1, TPTE2P5, CMTM2, PIK3R6, RP11-15B24.5, RP11-504P24.3, AC092835.2, RP1-302G2.5, NUPR2, RP11-885B4.2, MRLN, RP11-508N22.9, MIPEPP3, MT1X, SLC30A5, KCNJ10, CATSPERZ, RP11-262H14.11, C1QTNF3-AMACR, DPYS, TUBA3D, FTCDNL1,
RP11-903H12.5, PPIEL, RPL23AP1, RP4-777O23.3, MT1DP, SUGT1P3, CDR1, INHCAP, KIZ, RP11-204M4.2, ADGRG3, RP11-248C1.3, AC131097.4, AC009120.3, ZNF518A, ZNF512, ST7, CALHM6, ADIPOQ, HMGB1P35, PPP1R2, BMS1P7, MRPS31P4, SSPN, PFN1P3,
RPL23AP51, TDH, RP11-55J15.2, FBXL22, IFITM4P, RP11-249L12.1, RP11-23J9.7, RP11-322E11.6, ALG1L2, AC090958.5, CAPN3, DEFB131A, CFAP99, TRBV27, TRGV2, RP11-104G3.2, GLUD1P2, XXBAC-BPG32J3.20, C16orf82, BMS1P3, ENPP7P1, IFNG, UGT2B17, BBOF1, HSFY2,
RP11-611O2.3, MRGPRF, RP11-382B18.5, C5orf67, CDIPTOSP, BMS1P21, TRGV4, CXorf51B, ANKRD62P1, BP-2171C21.2, PPP1R2B, NBPF5P, RP11-84A14.6, RNY4P13, SMURF2P1, RP11-403I13.4, SAA2-SAA4, CALML3, RP11-794P6.2, SYNM, ZBTB32, UCHL3, CTD-2313N18.7, CXorf49, CXorf49B,
DEFB109A, CCDC179, RP5-937E21.8, CD99P1, COX6A2, GUCY2C, AC018804.6, RP1-172N19.1, RP11-206L10.8, PGA4, RP11-23J9.6, RP11-303G3.6, TEX21P, GRIP2, TRGV3, AC096579.13, DDN, ADAM7, H3-4, PFN1P6, DEFB109D, RP11-343C2.7, RRN3P2, PARP4P3, POLDIP2,
ADAD2, ACOT6, RNF2P1, RP11-369J21.13, CTD-2547E10.6, ATE1OSP, OR10R2, RP11-141C7.2, CTD-2285G11.1, TRPC5OS, PDPR, RP11-96L14.8, SLC25A24P1, MAL2, MRPL35P3, RP11-403F21.4, RP11-419C5.2, OR6E1P, RP11-73B2.6, RP11-266K4.1, NKAPP1, RP11-402G3.5, SUGT1, RP5-905H7.10, OFD1P6Y,
RPSAP41, TUBA3C, RP11-403P17.5, RP11-322N21.2, KIAA0040, SPINK7, RNASE11, RP11-402G3.3, SORD2P, ZNF337, RP3-465N24.5, DEFB109B, RPS21P4, CLEC12B, RPS3AP34, RP11-1223D19.2, TP53TG3, HCG27, RP11-495P10.10, XX-FW81066F1.2, ZNF705A, AC007875.2, GLUD1P3, LIAT1, RP11-1223D19.1,
RP11-407P15.1, RNASE4, CCPG1, ENPP7P4, RP11-551L14.8, AC010547.9, ZCCHC18, KLRA1P, PPP1R2P1, RP11-451G4.2, FAM236A, ZNF705EP, RP11-392E22.5, HAPSTR1, TTC36, PRSS51, OR10R3P, SCAMP1, AGAP5, KCNN3, PCBP2, CYP4F25P, PPP1R2P2, SULT1A3, PGBD4P3,
IDI2, ASB15, IGKJ2, ULK4P1, PRM2, FGF7, LA16C-306E5.2, TEX12, ENPP7P3, OR14A2, RP11-213G2.1, MCHR2, MBL1P, CH17-478G19.2, ANTXRLP1, KRT5, LY6L, CTD-2134P3.2, IL21, COCH, RP11-141C7.5, LILRA3, NUDT3, CLDN34, PRB3,
RP11-119D9.4, RP11-506K19.1, AL450992.6, MYCN, SPEM1, LDC1P, GREP1, CST13P, TSSK1B, AC005779.2, RP11-453E17.3, KRT89P, PFN1P8, RP11-77K12.5, PARGP1, VPS11, ESRRAP2, RP11-368M16.7, ADAM5, ANTXRL, C1QTNF9B, OR2C3, PFN1P4, AC213203.1, BMS1P4,
CREB1, NBPF4, COX20, CH17-472G23.1, AKTIP, NKX6-2, C1QTNF9, MMP12, GFOD3P, RP11-123K3.4, RP11-702H23.2, LINC00680, AC098826.5, TMEM260, MGAM2, RPS4XP16, PDZK1P1, PRM1, RP11-146B14.1, RP11-645C24.4, RP11-756A22.7, RP11-43F13.1, IGHE, LMAN1L, MEI4,
MGAM, RP11-815J4.6, AP005242.1, ADIRF, RP11-574E24.3, ALX3, RP11-236F9.2, REP15, OR7E12P, RP11-89K11.1, SEC22B, RP11-100G15.10, RNASE2, RP11-214K3.25, RP6-24A23.6, POLR1HASP, RP11-104H15.12, GS1-259H13.13, AC073464.7, ZNF267, DES, C16orf46, RP11-27I1.4, PLGLB2, MATN1
